GO term: RNA modification
Species: Pseudomonas aeruginosa PAO1
Database: Gene Ontology annotations
Description: The covalent alteration of one or more nucleotides within an RNA molecule to produce an RNA molecule with a sequence that differs from that coded genetically.
Identifier: GO:0009451
Parent terms: is a RNA metabolic process; is a macromolecule modification
Child terms with annotated genes: rRNA modification (28); RNA methylation (28); pseudouridine synthesis (11); tRNA modification (54); base conversion or substitution editing (1); mRNA modification (2)
Aspect: biological process
Evidence codes: IEA electronic annotation

Genes annotated directly: involved in, IEA (12):
- PA0733 (16S rRNA pseudouridine(516) synthase)
- PA1110 (hypothetical protein)
- PA2043 (hypothetical protein)
- PA3179 (ribosomal large subunit pseudouridine synthase B)
- PA3626 (tRNA pseudouridine synthase D)
- PA3968 (pseudouridine synthase)
- rluA (pseudouridine synthase)
- rluC (ribosomal large subunit pseudouridine synthase C)
- rluD (pseudouridine synthase)
- trmA (tRNA (uracil-5-)-methyltransferase)
- truA (tRNA pseudouridine synthase A)
- truB (tRNA pseudouridine synthase B)

Further genes annotated to more specific terms (70):
- fmt (methionyl-tRNA formyltransferase)
- ftsJ (cell division protein FtsJ)
- gcp (tRNA N6-adenosine threonylcarbamoyltransferase)
- gidA (tRNA uridine 5-carboxymethylaminomethyl modification protein GidA)
- ksgA (ribosomal RNA small subunit methyltransferase A)
- miaA (tRNA delta(2)-isopentenylpyrophosphate transferase)
- PA0017 (Ribosomal RNA small subunit methyltransferase B)
- PA0022 (threonylcarbamoyl-AMP synthase)
- PA0344 (hypothetical protein)
- PA0354 (hypothetical protein)
- PA0370 (hypothetical protein)
- PA0419 (16S ribosomal RNA methyltransferase RsmE)
- PA0559 (hypothetical protein)
- PA0774 (tRNA (mo5U34)-methyltransferase)
- PA0775 (tRNA (cmo5U34)-methyltransferase)
- PA0858 (hypothetical protein)
- PA0916 (ribosomal protein S12 methylthiotransferase RimO)
- PA0975 (radical activating enzyme)
- PA0976 (7-cyano-7-deazaguanine synthase)
- PA1164 (hypothetical protein)
- PA1192 (tRNA 2-thiocytidine biosynthesis protein TtcA)
- PA1424 (hypothetical protein)
- PA1564 (sulfurtransferase TusA)
- PA1643 (tRNA 2-selenouridine synthase)
- PA1790 (hypothetical protein)
- PA2605 (sulfurtransferase TusD)
- PA2606 (sulfur relay protein TusC)
- PA2607 (hypothetical protein)
- PA2608 (hypothetical protein)
- PA2666 (6-carboxytetrahydropterin synthase QueD)
- PA2795 (tRNA-dihydrouridine synthase A)
- PA2806 (7-cyano-7-deazaguanine reductase)
- PA3048 (ribosomal RNA large subunit methyltransferase K/L)
- PA3129 (tRNA-dihydrouridine synthase C)
- PA3456 (tRNA 5-methylaminomethyl-2-thiouridine biosynthesis bifunctional protein MnmC)
- PA3606 (hypothetical protein)
- PA3638 (tRNA(Ile)-lysidine synthase)
- PA3680 (ribosomal RNA small subunit methyltransferase J)
- PA3685 (hypothetical protein)
- PA3767 (hypothetical protein)
- PA3806 (23S rRNA (adenine(2503)-C(2))-methyltransferase RlmN)
- PA3817 (methyltransferase)
- PA3840 (SAM-dependent methyltransferase)
- PA3980 ((dimethylallyl)adenosine tRNA methylthiotransferase)
- PA4004 (23S rRNA (pseudouridine(1915)-N(3))-methyltransferase RlmH)
- PA4420 (S-adenosyl-methyltransferase MraW)
- PA4422 (hypothetical protein)
- PA4617 (hypothetical protein)
- PA4627 (16S rRNA methyltransferase)
- PA4724 (glutamyl-Q tRNA(Asp) synthetase)
- PA4790 (hypothetical protein)
- PA4852 (hypothetical protein)
- PA4936 (23S rRNA (guanosine(2251)-2'-O)-methyltransferase RlmB)
- PA4948 (hypothetical protein)
- PA4950 (hypothetical protein)
- PA5019 (hypothetical protein)
- PA5071 (16S ribosomal RNA methyltransferase RsmE)
- PA5127 (rRNA methylase)
- PA5440 (peptidase)
- PA5567 (tRNA modification GTPase TrmE)
- queA (S-adenosylmethionine--tRNA ribosyltransferase-isomerase)
- rlmD
- rsmG
- selA (selenocysteine synthase)
- selD (selenide, water dikinase)
- tgt (queuine tRNA-ribosyltransferase)
- thiI (thiamine biosynthesis protein ThiI)
- trmB
- trmD (tRNA (guanine-N(1)-)-methyltransferase)
- trmU (tRNA-specific 2-thiouridylase MnmA)
